microRNA set: phytol metabolic process (GO:0033306)
Species: Mus musculus
Database: miEAA, GO Annotations indirect mature

microRNAs (6):
- mmu-miR-181a-5p
- mmu-miR-19b-3p
- mmu-miR-301b-3p
- mmu-miR-34b-5p
- mmu-miR-362-5p
- mmu-miR-9-5p
